GO0002088 lens development in camera type eye
Rattus norvegicus, miEAA, miRWalk GO mature

microRNAs (1):
rno-miR-1-3p
